Organism: Bos taurus
Source: Gene Ontology annotations
Aspect: biological process
Evidence codes: IEA electronic annotation; ISS sequence or structural similarity

Genes annotated directly (4):
- NASP (nuclear autoantigenic sperm protein): involved in, ISS
- HORMAD1 (HORMA domain containing 1): involved in, ISS; IEA
- HAND1 (heart and neural crest derivatives expressed 1): involved in, IEA
- NPM2 (nucleophosmin/nucleoplasmin 2): involved in, IEA

Further genes annotated to more specific terms (10):
CNOT1, CNOT2, CNOT3, HOPX, NBN, PRL, TFAP2C, WDR74, ZP3, ZPR1

GO term: blastocyst development
The process whose specific outcome is the progression of the blastocyst over time, from its formation to the mature structure. The mammalian blastocyst is a hollow ball of cells containing two cell types, the inner cell mass and the trophectoderm. The blastula follows the morula and precedes the gastrula in the developmental sequence.
Identifier: GO:0001824
Parent terms: is a animal gross anatomical part developmental process; part of in utero embryonic development
Child terms with annotated genes: blastocyst formation (9); blastocyst growth (2)
